GO term: regulation of lysosomal protein catabolic process
Species: Xenopus tropicalis
Database: Gene Ontology annotations
Description: Any process that modulates the frequency, rate or extent of lysosomal protein catabolic process.
Identifier: GO:1905165
Synonyms: regulation of cellular protein breakdown in lysosome; regulation of cellular protein catabolic process in lysosome; regulation of cellular protein catabolism in lysosome; regulation of cellular protein degradation in lysosome; regulation of lysosomal protein catabolism; regulation of lysosomal protein degradation
Parent terms: is a regulation of protein catabolic process in the vacuole
Regulates: regulates lysosomal protein catabolic process
Aspect: biological process
Evidence codes: IEA electronic annotation

Genes annotated directly (1):
- atp13a2 (ATPase cation transporting 13A2): acts upstream of or within, IEA
